Organism: Homo sapiens
Source: miEAA, NPInter mature

microRNAs (4):
hsa-miR-106a-3p hsa-miR-196b-3p hsa-miR-4458 hsa-miR-4500

microRNA set: RP5-1112D6.4
